Organism: Rattus norvegicus
Source: Rat Genome Database disease ontology annotations
Evidence codes: ISO sequence orthology

Genes annotated directly (1):
- Lrrc23 (leucine rich repeat containing 23): ISO from ClinVar; ISO from OMIM

Disease: spermatogenic failure 92
A spermatogenic failure characterized by asthenozoospermia that has material basis in homozygous mutation in the LRRC23 gene on chromosome 12p13.31.
Identifier: DOID:0070591
Synonyms: SPGF92
Parent terms: is a autosomal recessive disease; is a spermatogenic failure
